Disease: chromosome 22q11.2 deletion syndrome, distal
Species: Danio rerio
Database: Alliance of Genome Resources disease annotations
Description: A chromosomal deletion syndrome that has material basis in deletion of the chromosome 22q11.2 region, distinct from DiGeorge syndrome and velocardiofacial syndrome.
Identifier: DOID:0060413
Synonyms: DiGeorge syndrome and Velocardiofacial syndrome; distal 22q11.2 microdeletion syndrome
Parent terms: is a 22q11 Deletion Syndrome
Evidence codes: IEA electronic annotation

Associated genes (12):
- cdc45 (CDC45 cell division cycle 45 homolog (S. cerevisiae)): implicated via orthology, IEA based on evl-18 (Cel)
- med15 (mediator complex subunit 15): implicated via orthology, IEA based on mdt-15 (Cel)
- mrpl40 (mitochondrial ribosomal protein L40): implicated via orthology, IEA based on mrpl-40 (Cel)
- pi4kaa (phosphatidylinositol 4-kinase, catalytic, alpha a): implicated via orthology, IEA based on pifk-1A (Cel)
- pi4kab (phosphatidylinositol 4-kinase, catalytic, alpha b): implicated via orthology, IEA based on pifk-1A (Cel)
- prodhb (proline dehydrogenase (oxidase) 1b): implicated via orthology, IEA based on prdh-1 (Cel)
- slc25a1a (solute carrier family 25 member 1a): implicated via orthology, IEA based on K11H3.3 (Cel)
- slc25a1b (slc25a1 solute carrier family 25 member 1b): implicated via orthology, IEA based on K11H3.3 (Cel)
- snap29 (synaptosome associated protein 29): implicated via orthology, IEA based on snap-29 (Cel)
- tango2 (transport and golgi organization 2 homolog (Drosophila)): implicated via orthology, IEA based on hrg-9 (Cel)
- trmt2a (tRNA methyltransferase 2A): implicated via orthology, IEA based on trm-2A (Cel)
- trmt2b (tRNA methyltransferase 2B): implicated via orthology, IEA based on trm-2A (Cel)
